Structure: RIML
Species: Caenorhabditis elegans
Database: Alliance of Genome Resources curated wild-type expression
Description: Ring motor neuron
Identifier: WBbt:0003926
Parent terms: is a lateral ganglion left neuron; is a RIM; is a head neuron

Genes expressed here (58):
- aat-1 (Large neutral amino acids transporter small subunit 1): (adult Ce, in situ reporter) PMID:32675325
- acr-15 (Acetylcholine receptor subunit alpha-type acr-15): (Nematoda Life Stage, in situ reporter) PMID:17081982
- add-1 (Adducin-related protein 1;Class II aldolase/adducin N-terminal domain-containing protein): (Nematoda Life Stage, in situ reporter) PMID:22307086
- alh-9 (Putative aldehyde dehydrogenase family 7 member A1 homolog): (Nematoda Life Stage, in situ reporter) PMID:36413500
- cam-1 (Tyrosine-protein kinase receptor cam-1): (Nematoda Life Stage, in situ reporter) PMID:10556063
- ceh-100 (Homeobox domain-containing protein): (L4 larva Ce, expression assay) PMID:32814896
- ceh-21 (Homeobox protein ceh-21): (L4 larva Ce, in situ reporter) PMID:32814896
- ceh-27 (Homeobox domain-containing protein): (L4 larva Ce, in situ reporter) PMID:32814896
- ceh-30 (Homeobox protein ceh-30): (L4 larva Ce, in situ reporter) PMID:32814896
- ceh-38 (Homeobox protein ceh-38;One cut domain family member): (L4 larva Ce, in situ reporter) PMID:32814896
- ceh-39 (Homeobox protein ceh-39): (L4 larva Ce, in situ reporter) PMID:32814896
- ceh-41 (Homeobox domain-containing protein): (L4 larva Ce, in situ reporter) PMID:32814896
- ceh-44 (Homeobox protein cut-like ceh-44): (L4 larva Ce, expression assay) PMID:32814896
- ceh-48 (One cut domain family member): (L4 larva Ce, in situ reporter) PMID:32814896
- ceh-58 (Homeobox domain-containing protein): (L4 larva Ce, expression assay) PMID:32814896
- ceh-74 (Homeobox domain-containing protein): (L4 larva Ce, in situ reporter) PMID:32814896
- ceh-82 (Homeobox domain-containing protein): (L4 larva Ce, in situ reporter) PMID:32814896
- ceh-88 (Homeobox domain-containing protein): (L4 larva Ce, in situ reporter) PMID:32814896
- ceh-89 (Homeodomain-only protein): (L4 larva Ce, expression assay) PMID:32814896
- cex-1 (Calexcitin-1): (Nematoda Life Stage, in situ reporter) PMID:19356718; (Nematoda Life Stage, in situ reporter) PMID:25594177
- che-7 (Innexin): (Nematoda Life Stage, in situ reporter) PMID:19621339
- ckr-1 (G-protein coupled receptors family 1 profile domain-containing protein): (Nematoda Life Stage, in situ reporter) PMID:35139370
- crh-1 (CREB homolog crh-1): (Nematoda Life Stage, in situ reporter) PMID:31413073
- eat-4 (Major facilitator superfamily (MFS) profile domain-containing protein;putative vesicular glutamate transporter eat-4): (Nematoda Life Stage, in situ reporter) PMID:33378642; (Nematoda Life Stage, in situ reporter) PMID:24243022
- efn-2 (Ephrin RBD domain-containing protein): (Nematoda Life Stage, in situ reporter) PMID:23979582
- flp-18 (SVPGVLRF-amide 3): (Nematoda Life Stage, in situ reporter) PMID:14555955; (Nematoda Life Stage, in situ reporter) PMID:15236235; 2 more
- flp-7 (TPMQRSSMVRF-amide 2): (Nematoda Life Stage, in situ reporter) PMID:33378642
- frpr-18 (FMRFamide peptide receptor frpr-18): (Nematoda Life Stage, in situ reporter) PMID:27585848
- gcy-13 (Receptor-type guanylate cyclase gcy-13): (Nematoda Life Stage, in situ reporter) PMID:33378642; (Nematoda Life Stage, in situ reporter) PMID:16547101
- glc-3 (Ig-like domain-containing protein): (Nematoda Life Stage, in situ reporter) PMID:33378642
- glr-1 (Glutamate receptor 1): (Nematoda Life Stage, in situ reporter) PMID:33378642; (Nematoda Life Stage, in situ reporter) PMID:7477293; 1 more
- glr-4 (GLutamate Receptor family (AMPA)): (Nematoda Life Stage, in situ reporter) PMID:11222641; (Nematoda Life Stage, in situ reporter) PMID:33378642
- glr-5 (GLutamate Receptor family (AMPA)): (Nematoda Life Stage, in situ reporter) PMID:11222641
- goa-1 (Guanine nucleotide-binding protein G(o) subunit alpha): (Nematoda Life Stage, in situ reporter) PMID:7886454
- got-1.2 (Aspartate aminotransferase, cytoplasmic): (Nematoda Life Stage, in situ reporter) PMID:29649217
- hst-2 (Heparan sulfate 2-O-sulfotransferase hst-2): (Nematoda Life Stage, in situ reporter) PMID:26976619
- hst-6 (Heparan-sulfate 6-O-sulfotransferase): (Nematoda Life Stage, in situ reporter) PMID:26976619
- lin-11 (Protein lin-11): (L4 larva Ce, expression assay) PMID:32814896
- lin-41 (Protein lin-41): (Nematoda Life Stage, expression assay) PMID:35622497
- lite-1 (High-energy light unresponsive protein 1): (Nematoda Life Stage, in situ reporter) PMID:25640076
- magi-1 (Guanylate kinase;Membrane-associated guanylate kinase, WW and PDZ domain-containing protein 2;PDZ domain-containing protein): (Nematoda Life Stage, in situ reporter) PMID:19551147
- mgl-2 (G-protein coupled receptors family 3 profile domain-containing protein): (Nematoda Life Stage, in situ reporter) PMID:31015396
- mod-1 (Serotonin-gated chloride channel mod-1): (Nematoda Life Stage, in situ reporter) PMID:22491324
- ncr-1 (NPC intracellular cholesterol transporter 1 homolog 1): (Nematoda Life Stage, in situ reporter) PMID:15509773
- nlp-18 (Neuropeptide-Like Protein): (Nematoda Life Stage, in situ reporter) PMID:35139370
- nmr-1 (LITAF domain-containing protein): (Nematoda Life Stage, in situ reporter) PMID:33378642; (Nematoda Life Stage, in situ reporter) PMID:11545720; 1 more
- nmr-2 (Ionotropic glutamate receptor C-terminal domain-containing protein;PBPe domain-containing protein): (Nematoda Life Stage, in situ reporter) PMID:11222641
- ocr-2 (Ion transport domain-containing protein): (Nematoda Life Stage, in situ reporter) PMID:33378642
- pdf-2 (Pigment dispersing factor homolog pdf-2): (Nematoda Life Stage, in situ reporter) PMID:19686386
- rig-6 (Contactin rig-6): (Nematoda Life Stage, in situ reporter) PMID:19341471
- syg-1 (Ig-like domain-containing protein;Synaptogenesis protein syg-1): (Nematoda Life Stage, in situ reporter) PMID:19341471
- syg-2 (Nephrin;Synaptogenesis protein syg-2): (Nematoda Life Stage, in situ reporter) PMID:19341471
- tax-6 (Serine/threonine-protein phosphatase 2B catalytic subunit): (Nematoda Life Stage, in situ reporter) PMID:11879652
- tdc-1 (Tyrosine decarboxylase): (Nematoda Life Stage, in situ reporter) PMID:25594177; (Nematoda Life Stage, immunohistochemistry) PMID:15848803
- ubr-1 (E3 ubiquitin-protein ligase ubr-1): (Nematoda Life Stage, in situ reporter) PMID:29649217
- unc-8 (Degenerin unc-8): (Nematoda Life Stage, in situ reporter) PMID:33378642
- zag-1 (Zinc finger E-box-binding homeobox protein zag-1): (L4 larva Ce, in situ reporter) PMID:32814896; (Nematoda Life Stage, in situ reporter) PMID:30291162
- zfh-2 (Zinc Finger and Homeobox;Zinc finger homeobox protein 4;Zinc finger protein): (L4 larva Ce, expression assay) PMID:32814896
